Drugs and their targets in the Therapeutic Target Database (DSigDB)
Organism: Homo sapiens

CHEMBL461318: inhibitor of PLA2G4A
1,1,1,3-Tetrafluoro-7-phenylheptan-2-one: inhibitor of PLA2G4A
AGN-PC-04YVMS: inhibitor of PLA2G4A
CHEMBL30108: inhibitor of PLA2G4A, FAAH
Aacocf3: inhibitor of PLA2G4A, FAAH
Darapladib: inhibitor of PLA2G7; drug s of PLA2G7
CHEMBL180720: inhibitor of PLA2G7
benzaldehyde O-benzoyloxime: inhibitor of PLA2G7
Rilapladib: inhibitor of PLA2G7; drug s of PLA2G7
CHEMBL362066: inhibitor of PLA2G7
CHEMBL178450: inhibitor of PLA2G7
CHEMBL56954: inhibitor of PLA2G7
GD7: inhibitor of PLA2G7, CES1
CHEMBL325094: inhibitor of PLAT
5-(dimethylamino)naphthalene-2-sulfonic acid: inhibitor of PLAT
CHEMBL107872: inhibitor of PLAT
CHEMBL54467: inhibitor of PLAT
CHEMBL109274: inhibitor of PLAT, PLG
thieno[2,3-b]pyridine-2-carboxamidine: inhibitor of PLAU
4-iodobenzo[b]thiophene-2-carboxamidine: inhibitor of PLAU
N-Butyrylhomoserine lactone: inhibitor of PLAU
CHEMBL391969: inhibitor of PLAU
2-[5-[amino(azaniumylidene)methyl]-2H-benzimidazol-1-ium-2-yl]-6-cyclopentyloxyphenolate: inhibitor of PLAU
CHEMBL104937: inhibitor of PLAU
1-[4-(2-Oxo-2-Phenylethyl)phenyl]guanidine: inhibitor of PLAU
PA Autoinducer: inhibitor of PLAU
(2R)-1-(2,6-dimethylphenoxy)propan-2-amine: inhibitor of PLAU
SureCN6437735: inhibitor of PLAU
n-(1-adamantyl)-n'-(4-guanidinobenzyl)urea: inhibitor of PLAU
CCRIS 8205: activator of PLAU; drug s of PLAU
2-amino-2,3-dihydrobenzimidazol-5-one: inhibitor of PLAU
CHEMBL28890: inhibitor of PLAU
4-methoxy-N'-(2-phenylacetyl)benzohydrazide: inhibitor of PLAU, ELANE
CHEMBL60088: inhibitor of PLAU, F2
2-[5-[amino(azaniumylidene)methyl]-2H-indol-1-ium-2-yl]-6-phenylphenolate: inhibitor of PLAU, F2
(2-methylphenyl)-(4-nitropyrazol-1-yl)methanone: inhibitor of PLAU, F2, ELANE
(4-nitropyrazol-1-yl)-phenylmethanone: inhibitor of PLAU, F2, ELANE
SureCN6435184: inhibitor of PLAU, PLAT, PLG
SureCN6436143: inhibitor of PLAU, PLG
(S)-3-(3-(4-(2-GUANIDINOETHYL)PIPERIDIN-1-YL)-2-(NAPHTHALENE-2-SULFONAMIDO)-3-OXOPROPYL)BENZIMIDAMIDE: inhibitor of PLAU, ST14, F2
